fetal akinesia deformation sequence syndrome 3
Xenopus tropicalis, Alliance of Genome Resources disease annotations

A fetal akinesia deformation sequence that has material basis in homozygous or compound heterozygous mutation in the DOK7 gene on chromosome 4p16.3.

Identifier: DOID:0111376
Synonyms: FADS3; fetal akinesia deformation sequence 3
Parent terms: is a autosomal recessive disease; is a fetal akinesia deformation sequence syndrome
Evidence codes: IEA electronic annotation

Associated genes (1):
- dok7 (docking protein 7): implicated via orthology, IEA based on DOK7 (Hsa)
